# PAQR3

Organism: Homo sapiens
Source: miEAA, NPInter mature

microRNAs (32):
- hsa-miR-28-3p
- hsa-miR-3187-3p
- hsa-miR-200b-3p
- hsa-miR-136-3p
- hsa-miR-27b-3p
- hsa-miR-656-3p
- hsa-miR-217-5p
- hsa-miR-3126-3p
- hsa-miR-1226-3p
- hsa-miR-196b-3p
- hsa-miR-27a-3p
- hsa-miR-486-3p
- hsa-miR-200c-3p
- hsa-miR-3139
- hsa-miR-518c-3p
- hsa-miR-33a-3p
- hsa-miR-6807-3p
- hsa-miR-137-3p
- hsa-miR-98-5p
- hsa-miR-494-3p
- hsa-miR-196a-3p
- hsa-miR-197-3p
- hsa-miR-576-3p
- hsa-miR-4500
- hsa-miR-4458
- hsa-miR-875-3p
- hsa-miR-1299
- hsa-miR-483-3p
- hsa-miR-183-3p
- hsa-miR-889-3p
- hsa-miR-708-3p
- hsa-miR-429
